Asphyxia neonatorum
Homo sapiens, Enrichr library Rare Diseases GeneRIF Gene Lists

Set type: genes associated with a disease
Resource: https://www.ncbi.nlm.nih.gov/gene/about-generif

Genes (41):
ADIPOQ AHSG AKT1 ALB AVP CAT CKM CSF3 CXCL8 DRD1 DRD2 EDN1 ENO2 EPO GLRX2 GSTM1 GSTT1 HMGB1 HTRA2 ICAM1 IGF1 IGFBP3 IL1B IL6 INHBA
KISS1 LCN2 LGALS3 MAPT MIR374A MMP9 MTDH MYL2 RELA S100A1 S100B TNF TNNT1 TNNT2 TXN VEGFA
